Organism: Homo sapiens
Source: DisGeNET, all sources
Class: Disease or Syndrome

Score 0.1 to 0.3 (8):
- AKT1 (AKT serine/threonine kinase 1)
- PTEN (phosphatase and tensin homolog)
- RET (ret proto-oncogene)
- ITGA8 (integrin subunit alpha 8)
- FGF20 (fibroblast growth factor 20)
- DACT1 (dishevelled binding antagonist of beta catenin 1)
- TBC1D24 (TBC1 domain family member 24)
- GREB1L (GREB1 like retinoic acid receptor coactivator)

Score below 0.1, mostly text-mined (3):
BMP7 CYP26A1 SGPL1

Disease: Sirenomelia
UMLS: C0037205
